# tuberomammillary nucleus

Organism: Mus musculus
Source: Alliance of Genome Resources curated wild-type expression
Aspect: anatomical structure

Genes expressed here (1):
- Ankfn1 (ankyrin-repeat and fibronectin type III domain containing 1): (TS28, knock-in reporter)

Identifier: EMAPA:35889
Parent terms: is a brain nucleus; part of mammillary body
